Organism: Rattus norvegicus
Source: miEAA, GO Annotations indirect mature

microRNAs (2):
rno-miR-145-5p rno-miR-9a-5p

microRNA set: regulation of myoblast differentiation (GO:0045661)
